Organism: Homo sapiens
Source: ChEA3 tissue library, lymphatic
Content: genes co-expressed with the factor in samples of this tissue

Co-expressed genes (300):
ITK, ZAP70, CASP8, ITPRIPL1, ATP1A3, PRKCQ, RP11-1094M14.8, SPOCK2, GFI1, SH2D2A, RASSF5, DENND2D, PSTPIP1, SYTL3, RP11-686D22.10, IL12RB2, ITGAL, ZNF655, RBL2, LCP2, GPR171, ARHGEF3, EMB, SLAMF6, TRBV6-8,
RAB27A, CD7, CD226, FTH1P22, LCK, SLA2, GALM, AGAP2, CD5, PTPN22, ICOS, FCRL6, RASA2, RUNX3, UBASH3A, KANSL3, CDC42SE1, SIRPG, THEMIS, FYN, TBX21, CD3E, GPRIN3, ZFYVE28, RORA,
RNF125, SF3A1, NLRC3, HS3ST3B1, TRBC1, PPP2R2B, USP20, PDCD1, CD2, TRAF1, ITGB2, RASGRP1, IL18RAP, DIP2A, CD247, TC2N, ELMO2, LPIN2, KLRC4, ADGRE5, PARP8, HTR6, TSEN54, CD6, PIK3IP1,
PDE3B, PDE4D, WIPF1, IRAK4, EML4, TRAV27, HENMT1, TRAV3, UNC13D, MFSD6, BRD1, NAP1L4, DGKZ, GZMM, SNRNP200, SLC34A1, TRAV9-2, TRAF3IP3, RGS14, EOMES, TRAV24, RTP5, PYHIN1, EVL, CD244,
STAT4, ABCD2, TRBV10-1, ARID5A, RP13-93L13.1, CD3D, HLA-A, KCNAB2, SPATA13, GZMK, PIK3R1, SLC7A5, TNFAIP3, KLRC3, TRBV6-3, CNOT6L, PPP2R5C, CYLD, PTPRC, PPM1M, CST7, FYB1, ICAM3, FGD3, ARHGAP30,
DOK2, TRGV10, STK10, RPS6KA3, IQGAP2, JAK3, JAKMIP1, TMEM71, PLCXD2, BTN3A1, ABCA2, EDARADD, KAT2B, CLIP4, PIP4K2A, BMAL1, SUN2, SKAP1, SAMD3, TRAT1, TRBV7-9, CCL5, MATK, DENND1C, AOAH,
C4orf50, ZNF683, PTGER2, OSBPL7, GPR19, SYTL2, GPR155, PBXIP1, TBX20, ATG16L1, C5orf58, APBB1, KIF21B, C2CD4D, RGL4, B2M, MADD, RP11-402J7.2, CELF2, ZNF831, CORO7, CCDC136, SOD1P3, CCND3, TRIM62,
FAM78A, CD96, S1PR5, BIN2, PVRIG, ARL4C, TRAV25, GATA3, CNNM3, WNT1, TRAV35, NLRP1, TNFSF8, DIAPH1, ADCY7, SLFN13, ZFP36L2, PLAAT4, STAT5A, DGKA, PCNX2, GMCL1, GIMAP7, TRAV6, KRT17P8,
TRAV14DV4, TRBV2, ERN1, SPN, GZMH, IKZF5, C2CD2L, MRPL10, TRAPPC10, ITGA4, HCST, IL7R, ARAP2, GIPR, PTGER4, IGLV3-13, COLGALT2, BICDL1, MCM6, HACD4, THEM5, STIM1, DRD3, AKNA, TRBV6-1,
RNF166, TRAV20, TRBV25-1, HCG4, TRAV8-4, DUSP2, SEPTIN1, APOL6, ARHGEF6, C11orf21, SACM1L, PIK3R5, TRAV12-3, RP11-61L23.2, SARAF, BTN3A3, TRAV10, KLRC2, HLA-C, TRBV7-6, SFI1, GIMAP2, RNF19A, CLK1, CD8A,
TRGC2, IRF1, DTHD1, TRBV10-2, TRBV21-1, CRTAM, LINS1, FCHSD1, GPR174, TRBV7-8, MAP3K5, RFFL, TRAV19, LEPROTL1, IL12RB1, IKZF1, SLC39A8, RP11-277P12.6, DEF6, TCAF2, SUPT7L, CCDC88C, ZBTB11, POLDIP3, MVB12B,
DOC2GP, PRF1, TRAV22, ASTL, SEPTIN6, CTB-127M13.1, TOMM20P2, MYBL1, ARHGDIB, PRKCH, SLFN12L, CBLB, RP11-403I13.10, NAA16, MGAT4A, PLCB2, HMGN4, CACNA2D2, TRBV23-1, LCP1, PLCD1, GPATCH8, CACNA2D4, HSPE1P18, NEMP2

Transcription factor: TRERF1 (transcriptional regulating factor 1)
